GO term: muscle tissue morphogenesis
Species: Drosophila melanogaster
Database: Gene Ontology annotations
Description: The process in which the anatomical structures of muscle tissue are generated and organized. Muscle tissue consists of a set of cells that are part of an organ and carry out a contractive function.
Identifier: GO:0060415
Parent terms: is a tissue morphogenesis; part of muscle organ morphogenesis
Aspect: biological process
Evidence codes: IMP mutant phenotype

Genes annotated directly (2):
- hoip (hoi-polloi): involved in, IMP PMID:23942517
- LamC (Lamin C): involved in, IMP PMID:20702563
